Organism: Homo sapiens
Source: miEAA, miRTarBase mature

microRNAs (6):
hsa-miR-181b-2-3p, hsa-miR-181b-3p, hsa-miR-29a-5p, hsa-miR-3613-3p, hsa-miR-4420, hsa-miR-653-3p

microRNA set: SOWAHB
